# methyleugenol

Organism: Homo sapiens
Source: Harmonizome dataset CTD Gene-Chemical Interactions
Set type: chemical
Association: gene-chemical associations by manual literature curation
Measurement: association by literature curation

Genes (18):
- FHIT (fragile histidine triad diadenosine triphosphatase)
- CBX5 (chromobox 5)
- GSTA1 (glutathione S-transferase alpha 1)
- CDKN2A (cyclin dependent kinase inhibitor 2A)
- GSTM2 (glutathione S-transferase mu 2)
- CDK1 (cyclin dependent kinase 1)
- GSTA3 (glutathione S-transferase alpha 3)
- MKI67 (marker of proliferation Ki-67)
- EGFR (epidermal growth factor receptor)
- GSTP1 (glutathione S-transferase pi 1)
- TP53 (tumor protein p53)
- INCENP (inner centromere protein)
- GSTM1 (glutathione S-transferase mu 1)
- CDKN1A (cyclin dependent kinase inhibitor 1A)
- GSTA2 (glutathione S-transferase alpha 2)
- WWOX (WW domain containing oxidoreductase)
- CTNNB1 (catenin beta 1)
- AURKB (aurora kinase B)

Link: http://ctdbase.org/detail.go?type=chem&acc=C005223
